# Norovirus Hu/GI.6/Kingston/ACT160D/2010/AU VP1

Organism: Homo sapiens
Source: Enrichr library Virus-Host PPI P-HIPSTer 2020
Set type: human proteins that interact, or are predicted to interact, with a virus or viral protein
Resource: http://phipster.org/

Genes (9):
- YWHAE (tyrosine 3-monooxygenase/tryptophan 5-monooxygenase activation protein epsilon)
- STAT1 (signal transducer and activator of transcription 1)
- SFN (stratifin)
- YWHAG (tyrosine 3-monooxygenase/tryptophan 5-monooxygenase activation protein gamma)
- YWHAB (tyrosine 3-monooxygenase/tryptophan 5-monooxygenase activation protein beta)
- YWHAZ (tyrosine 3-monooxygenase/tryptophan 5-monooxygenase activation protein zeta)
- FN1 (fibronectin 1)
- YWHAH (tyrosine 3-monooxygenase/tryptophan 5-monooxygenase activation protein eta)
- YWHAQ (tyrosine 3-monooxygenase/tryptophan 5-monooxygenase activation protein theta)
